Organism: Mus musculus
Source: miEAA, miRWalk GO mature

microRNAs (5):
mmu-miR-150-5p, mmu-miR-16-5p, mmu-miR-20b-5p, mmu-miR-340-5p, mmu-miR-93-5p

microRNA set: GO0043184 vascular endothelial growth factor receptor 2 binding
